Organism: Homo sapiens
Source: Enrichr library Rummagene signatures
Set type: gene sets mined from supplementary tables of open-access papers
Resource: https://rummagene.com/

Labelled down (250):
A2M ABCB1 ACTA2 ACTG2 ADAMTS1 ADAMTS2 ADAMTS5 ADTRP AEBP1 AFAP1L2 AJAP1 AKR1B1 AMIGO2 AMOTL1 ANGPTL2 APOE ARAP3 ARC ARHGAP20 ARHGAP24 ARHGAP25 ARL13B ARSI ATP8B2 AXL
B3GALT1 B4GALNT1 BEX1 BEX2 BICC1 BMP5 BMP7 BNC1 BRINP1 CACNA1C CACNA1G CADM3 CALML3 CAV1 CAVIN2 CCND2 CD200 CD70 CDH11 CDH13 CDH4 CDO1 CLIP3 CLMP CNN1
COL11A1 COL14A1 COL17A1 COL4A1 COL4A2 COL6A3 COL8A2 CORO2B CPNE8 CRISPLD1 CXCL14 CYP26A1 DACT2 DKK3 DLK2 DLL1 DOCK10 DPYSL4 DRAXIN DSC3 DSCAM DST DZIP1L EDIL3 EDNRB
EFEMP1 EGFLAM EHD3 EMILIN1 EPDR1 ERG FAM169A FEZ1 FGF1 FHL1 FHOD3 FLNC FLRT2 FMOD FOXC2 FRMD6 FST GALNT10 GAS1 GAS6 GEM GHR GJA1 GPC1 GPNMB
GPR176 GRP GYPC HAPLN4 HAS3 HEG1 HGF HYCC1 IFNE IGFBP2 IGFBP6 IKBIP IL17RD IL1A IL1B IRX4 ISM1 ITGA1 ITGA11 ITM2A JAM2 JAM3 JPH2 KCNMB1 KCNT2
KIRREL1 KLHL13 KRT14 LAMA1 LAMA3 LAYN LHFPL6 LIMS2 LMOD1 LRCH2 LRFN5 LRP4 LTBP2 MAMDC2 MAOB MAT1A MEDAG MGARP MME MMP1 MMP10 MMP2 MMP3 MPP2 MRC2
MRGPRF MRGPRX2 MRGPRX3 MSRB3 MYH11 MYLK NAP1L2 NDN NEFM NEXN NGFR NID1 NOTCH4 NRG1 NRP2 NTF3 NTNG2 NUDT10 NUDT11 OSR1 OXTR PALM2AKAP2 PAMR1 PCYT1B PDGFRB
PDPN PHF21B PKD2 PKNOX2 PLD5 PLS3 POSTN PPP1R14A PRRX1 PTGS2 PTPRT QRFPR RAB39A RARB RASIP1 RASSF9 RBMS3 RSPO3 RYR1 RYR3 SAMD5 SCARF2 SCG5 SCN3A SCN4B
SEMA3C SEMA3D SEMA5A SERPINE1 SERPINH1 SETBP1 SH2D5 SLC27A6 SLCO2A1 SMYD1 SNAI2 SOBP SPARC SPP1 SRPX ST8SIA2 SULF1 SV2A SVEP1 SYNE1 TAGLN TCEAL5 TCEAL7 TENM2 TEX101
TGFB1I1 THSD1 THY1 TIMP3 TMEM178A TMEM237 TMTC1 TNS4 TOX TP63 TPM2 TPST1 TRIM9 TRNP1 TRPC6 TSHZ2 TSHZ3 TUBB2B TWIST2 UNC5C VGLL3 WIF1 WNT2 WNT5B ZNF503

Set: PMC4346612-ncomms7351-s3.xlsx-DOWN In Luminal Vs myo-Ensembl ID
Study: PMC4346612
